Gene list: constriction
Species: Homo sapiens
Database: Harmonizome dataset GeneRIF Biological Term Annotations
Description: A region of the polytene chromosome where the diameter is considerably decreased, probably resulting from local differences in chromosome organization. (Gene Ontology, GO_0005702)
Set type: biological term
Association: gene-biological term associations from literature-supported statements describing functions of genes
Measurement: association by literature curation

Genes (22):
- ADORA2A (adenosine A2a receptor)
- AQP4 (aquaporin 4)
- CIT (citron rho-interacting serine/threonine kinase)
- CRYAB (crystallin alpha B)
- CTH (cystathionine gamma-lyase)
- DNM1L (dynamin 1L)
- EDN1 (endothelin 1)
- F2R (coagulation factor II thrombin receptor)
- GAL (galanin and GMAP prepropeptide)
- GAS2L3 (growth arrest specific 2 like 3)
- GLRA1 (glycine receptor alpha 1)
- INF2 (inverted formin 2)
- INS (insulin)
- MYH7 (myosin heavy chain 7)
- OGG1 (8-oxoguanine DNA glycosylase)
- P2RX3 (purinergic receptor P2X 3)
- PLAU (plasminogen activator, urokinase)
- PPARGC1A (PPARG coactivator 1 alpha)
- PRKCB (protein kinase C beta)
- SAR1A (secretion associated Ras related GTPase 1A)
- SCN4A (sodium voltage-gated channel alpha subunit 4)
- UBTF (upstream binding transcription factor)
